Cerebellar glioma
Homo sapiens, Human Phenotype Ontology gene annotations

A glioma affecting the cerebellum.

Identifier: HP:0010795
Parent terms: is a Glioma

Genes with this phenotype in their diseases (1):
- NF1 (neurofibromin 1): neurofibromatosis type 1 (OMIM:162200, 2/163); 17q11 microdeletion syndrome (ORPHA:97685, occasional)
